Phenotype: normal RNA level during cellular response to osmotic stress
Species: Schizosaccharomyces pombe
Database: PomBase single-locus phenotype annotations
Description: A cell phenotype observed in the vegetative growth phase of the life cycle in which the amount of RNA measured in a cell during a cellular response to osmotic stress is normal (i.e. indistinguishable from wild type). Total RNA or a specific RNA may be affected.
Identifier: FYPO:0003793
Synonyms: normal RNA level during cellular response to osmotic stress during vegetative growth; normal transcript level during cellular response to osmotic stress
Parent terms: is a normal RNA level during vegetative growth

Genes whose perturbation gives this phenotype (3):
- dad2 (DASH complex subunit Dad2): hos2-M10 (partial_amino_acid_deletion, Not assayed or wild type, transcript expression level) PMID:9748434
- dad5 (DASH complex subunit Dad5): hos3-M26 (unknown, Not assayed or wild type, transcript expression level) PMID:9748434
- ryh1 (Rab family GTPase Ryh1): hos1-M6 (unknown, Not assayed or wild type, transcript expression level) PMID:9748434
